Organism: Homo sapiens
Source: Harmonizome dataset GO Molecular Function Annotations
Set type: molecular function
Association: gene-molecular function associations from curated gene annotations
Measurement: association by literature curation

Genes (1):
FUT8

Gene set: glycoprotein 6-alpha-l-fucosyltransferase activity
Catalysis of the reaction: N(4)-{N-acetyl-beta-D-glucosaminyl-(1->2)-alpha-D-mannosyl-(1->3)-[N-acetyl-beta-D-glucosaminyl-(1->2)-alpha-D-mannosyl-(1->6)]-beta-D-mannosyl-(1->4)-N-acetyl-beta-D-glucosaminyl-(1->4)-N-acetyl-beta-D-glucosaminyl}-L-asparagine + GDP-L-fucose = N(4)-{N-acetyl-beta-D-glucosaminyl-(1->2)-alpha-D-mannosyl-(1->3)-[N-acetyl-beta-D-glucosaminyl-(1->2)-alpha-D-mannosyl-(1->6)]-beta-D-mannosyl-(1->4)-N-acetyl-beta-D-glucosaminyl-(1->4)-[alpha-L-fucosyl-(1->6)]-N-acetyl-beta-D-glucosaminyl}asparagine + GDP + H(+). (Gene Ontology, GO_0008424)
Link: http://amigo.geneontology.org/amigo/term/GO:0008424
